Phenotype: decreased kidney cell proliferation
Species: Mus musculus
Database: Mouse Genome Informatics, Mammalian Phenotype annotations of single-gene genotypes
Description: decrease in the expansion rate of any kidney cell population by cell division
Identifier: MP:0011441
Synonyms: decreased renal cell proliferation; reduced kidney cell proliferation; reduced renal cell proliferation
Parent terms: is a decreased cell proliferation; is a abnormal kidney cell proliferation

Genes whose perturbation gives this phenotype (9):
- Fat4 (FAT atypical cadherin 4): Fat4<tm1.1Hmc>/Fat4<tm1.1Hmc> PMID:21303848
- Fgfrl1 (fibroblast growth factor receptor-like 1): Fgfrl1<tm1True>/Fgfrl1<tm1True> PMID:19715689
- Gas6 (growth arrest specific 6): Gas6<tm1Hiar>/Gas6<tm1Hiar> PMID:12122116
- Mmp14 (matrix metallopeptidase 14 (membrane-inserted)): Mmp14<tm1Ski>/Mmp14<tm1Ski> PMID:20727881
- Nos3 (nitric oxide synthase 3, endothelial cell): Nos3<tm1Unc>/Nos3<tm1Unc> PMID:19036847
- Notch2 (notch 2): Notch2<tm1Grid>/Notch2<tm1Grid> PMID:11171333
- Pdgfrb (platelet derived growth factor receptor, beta polypeptide): Pdgfrb<tm4Sor>/Pdgfrb<tm4Sor> PMID:11124809
- Pkhd1 (polycystic kidney and hepatic disease 1): Pkhd1<tm1Gwu>/Pkhd1<tm1Gwu> PMID:20875407
- Pou3f3 (POU domain, class 3, transcription factor 3): Pou3f3<tm1Tno>/Pou3f3<tm1Tno> PMID:12925600
